Organism: Macaca mulatta
Source: Gene Ontology annotations
Aspect: biological process
Evidence codes: IBA biological aspect of ancestor; IEA electronic annotation

Genes annotated directly (7):
- CD40 (CD40 molecule): involved in, IEA; IBA
- BANK1: involved in, IBA; IEA
- CMTM7 (CKLF like MARVEL transmembrane domain containing 7): involved in, IBA
- MALT1 (MALT1 paracaspase): involved in, IBA
- RASGRP1 (RAS guanyl releasing protein 1): involved in, IBA; IEA
- CD22 (CD22 molecule): involved in, IBA; IEA
- LAT2: involved in, IEA; IBA

Genes annotated directly: involved in, IEA (15):
BTK, C3, CD79A, CR2, CXCR5, EPHB2, FCRL1, FCRL5, LAX1, MS4A1, PHB1, PIK3CD, PLCG2, PRKCB, TNFSF13B

Further genes annotated to more specific terms (71):
SANBR, LOC106995851, SLC39A7, IL21, LFNG, DNAJB9, RABL3, TRAF3IP2, IFNK, POU2AF1, ADGRG3, FLT3LG, IRF2BP2, CDH17, EZH2, CD79B, ATM, TOP2B, VAV1, CEBPG, TAOK3, RAG1, DLL1, LOC711329, CD40LG,
FLT3, CD19, CD180, SMC2, KIT, ST3GAL1, LOC709755, FNIP1, ADAM17, IKZF3, IFNB1, LOC694631, NXPE3, CTPS1, ADAM10, GPR183, DCAF1, SMC4, PTPRC, LOC710751, GAPT, ZBTB7A, IL40, IRF8, RAG2,
NHEJ1, LOC719262, PCYT1A, IFNA13, TPD52, YY1, GPS2, BATF, EXOSC3, LOC710487, DOCK10, SPI1, ATP11C, LRRC8A, NBN, PHF14, MFNG, NOTCH2, LOC710568, IFNA10, PTK2B

GO term: B cell activation
The change in morphology and behavior of a mature or immature B cell resulting from exposure to a mitogen, cytokine, chemokine, cellular ligand, or an antigen for which it is specific.
Identifier: GO:0042113
Synonyms: B lymphocyte activation; B-cell activation; B-lymphocyte activation
Parent terms: is a lymphocyte activation
Child terms with annotated genes: B cell activation involved in immune response (38); B cell differentiation (53); B cell proliferation (12)
